GO term: trophectodermal cellular morphogenesis
Species: Mus musculus
Database: Gene Ontology annotations
Description: The morphogenesis of trophectoderm cells.
Identifier: GO:0001831
Synonyms: trophectoderm cellular morphogenesis
Parent terms: is a cell morphogenesis; is a embryonic morphogenesis; part of trophectodermal cell differentiation
Aspect: biological process
Evidence codes: IMP mutant phenotype

Genes annotated directly (3):
- Cul3 (cullin 3): acts upstream of or within, IMP PMID:10500095
- Esrrb (estrogen related receptor, beta): acts upstream of or within, IMP (occurs in trophectoderm) PMID:9285590
- Nodal (nodal growth differentiation factor): acts upstream of or within, IMP (occurs in placenta) PMID:11456449
